Aspartate Aminotransferases
Homo sapiens, Enrichr library dbGaP

Set type: genes mapped to variants associated with a trait
Resource: http://www.ncbi.nlm.nih.gov/gap

Genes (9):
COLGALT1, GBE1, HECTD4, HPSE2, KHDRBS2, LDAH, MRC1, PNPLA3, TENM2
